GO term: D-alanine-D-alanine ligase activity
Species: Arabidopsis thaliana
Database: Gene Ontology annotations
Description: Catalysis of the reaction: 2 D-alanine + ATP = D-alanyl-D-alanine + ADP + 2 H+ + phosphate.
Identifier: GO:0008716
Parent terms: is a acid-amino acid ligase activity
Aspect: molecular function
Evidence codes: IBA biological aspect of ancestor; IEA electronic annotation

Genes annotated directly (1):
- AT3G08840 (D-alanine-D-alanine ligase family): enables, IEA; IBA
